Organism: Homo sapiens
Source: Gene Ontology annotations
Aspect: biological process
Evidence codes: IBA biological aspect of ancestor; IDA direct assay; IEA electronic annotation; IGI genetic interaction; IMP mutant phenotype; ISS sequence or structural similarity; TAS traceable author statement

Genes annotated directly (17):
- FER1L5 (fer-1 like family member 5): involved in, ISS; IEA
- CACNA1H (calcium voltage-gated channel subunit alpha1 H): involved in, TAS PMID:10861024
- KCNH1 (potassium voltage-gated channel subfamily H member 1): involved in, TAS PMID:9738473
- ERVW-1 (endogenous retrovirus group W member 1, envelope): acts upstream of or within, IMP PMID:27589388 | involved in, IEA
- DOCK2 (dedicator of cytokinesis 2): involved in, IBA
- ADGRB3 (adhesion G protein-coupled receptor B3): involved in, IDA PMID:24567399
- NPHS1 (NPHS1 adhesion molecule, nephrin): involved in, IEA
- ADAM12 (ADAM metallopeptidase domain 12): involved in, TAS PMID:7566181
- NOS1 (nitric oxide synthase 1): involved in, TAS PMID:7545544
- DOCK5 (dedicator of cytokinesis 5): involved in, IBA
- MYMK: involved in, IDA PMID:28681861; ISS; IEA
- ITGB1 (integrin subunit beta 1): involved in, ISS
- ADAMTS15 (ADAM metallopeptidase with thrombospondin type 1 motif 15): involved in, ISS; IEA
- DOCK1 (dedicator of cytokinesis 1): involved in, IBA
- ADAMTS5 (ADAM metallopeptidase with thrombospondin type 1 motif 5): involved in, ISS; IEA
- MYMX: involved in, IGI with UniProtKB:Q2Q5T5 PMID:28569745; IEA; ISS; IBA
- ERVFRD-1 (endogenous retrovirus group FRD member 1, envelope): acts upstream of or within, IMP PMID:27589388 | involved in, IEA

Further genes annotated to more specific terms (3):
- CD81 (CD81 molecule)
- CD9 (CD9 molecule)
- PTGFRN (prostaglandin F2 receptor inhibitor)

GO term: myoblast fusion
A process in which non-proliferating myoblasts fuse to existing fibers or to myotubes to form new fibers. A myoblast is a mononucleate cell type that, by fusion with other myoblasts, gives rise to the myotubes that eventually develop into skeletal muscle fibers.
Identifier: GO:0007520
Parent terms: is a syncytium formation by cell-cell fusion; part of myotube differentiation
Child terms with annotated genes: myoblast fusion involved in skeletal muscle regeneration (4)
